Organism: Homo sapiens
Source: GTRD 20.06
Method: at least one ChIP-seq meta-cluster of the factor in the promoter, -1000 to +100 bp from the transcription start site

Bound genes (125):
WDR33 RNF34 DIS3 MAPK6 PCLAF STXBP3 LTA4H LPXN TSLIG1 KANSL2 ABCF2 ADK HIGD2A RBBP4 ZBTB45 MAP3K11 TMEM123-DT GCNT3 ENSG00000271918 EPS8 RAD23B SNORA80B RBCK1 ENSG00000260170 PPP1R11
TRIM4 MRPL24 SDHAF4 INO80B-WBP1 DLG4 PSMD8 FNTB LYRM7 MTUS1 GLI1 UNK VARS2 AKT1S1 ACADVL TCAIM DNMBP EIF4A2 INO80B COPS2 FEM1A HIKESHI NOP16 PJA2 REG4 YARS2
TMEM123 AC005523.1 DDR1 TCEANC2 SNX8 TPR PPP2R5E POM121 DNAJC24 TMEM59 ENSG00000279086 CACYBP SPATS2L PIKFYVE PRCC ODR4 HPGD ANKRD11-DT BLOC1S6 CSNK1A1 SCAND3 NR1D1 LACTB AP3M1 BLCAP
GRPEL2 ERCC1 ZNF627 SLC28A2-AS1 RAD52 ARHGEF37 RPL41 BISPR KCNIP2-AS1 HDGF ENSG00000255073 RPL37 GABPB1 DNAJB4 ENSG00000259316 H2AX SAMM50 ENSG00000259467 ZFP91 DEPDC1B ENSG00000244879 RBBP5 AC090527.3 UTP3 MVB12A
EIF3B RNU11 ZNF33A AL109614.1 NIF3L1 FPGS BST2 MIRLET7IHG COASY FZR1 ENSG00000259943 PCNX3 NWD1 TBC1D17 PIERCE2 DCDC1 ELOF1 ZMPSTE24 SBNO1-AS1 AL360012.1 ANAPC5 DNAJC28 OGA PPIL3 GTF2H4

Factor: HOXA7 (homeobox A7)
